Compounds and their targets, Probes & Drugs
Organism: Homo sapiens

RTICBM-189: CNR1 (biochemical pActivity 5.29; cellular pActivity 6.68)
S-777469: CNR1 (biochemical pActivity 5.34); CNR2 (agonist; biochemical pActivity 7.44; cellular pActivity 7.62; drug target)
JWH-440: CNR1 (biochemical pActivity 5.36); CNR2 (cellular pActivity 6.26)
PD089824: CNR1 (biochemical pActivity 5.36; cellular pActivity 6.06)
JWH-442: CNR1 (biochemical pActivity 5.38); CNR2 (cellular pActivity 6.16)
PD180370: CNR1 (biochemical pActivity 5.38); GPR55 (cellular pActivity 5.55)
PD187506: CNR1 (biochemical pActivity 5.42)
JWH-392: CNR1 (biochemical pActivity 5.42); CNR2 (biochemical pActivity 5.75)
CB2 agonists, Adolor: CNR1 (biochemical pActivity 5.42); CNR2 (biochemical pActivity 7.62)
PD186751: CNR1 (biochemical pActivity 5.43)
PD181270: CNR1 (biochemical pActivity 5.46); GPR55 (cellular pActivity 5.17)
PD241152: CNR1 (biochemical pActivity 5.46; cellular pActivity 6.82)
PD084742: CNR1 (biochemical pActivity 5.47; cellular pActivity 6.86); CNR2 (biochemical pActivity 6.64; cellular pActivity 8.81)
PD223644: CNR1 (biochemical pActivity 5.5); CNR2 (biochemical pActivity 5.5)
JWH-229: CNR1 (biochemical pActivity 5.5); CNR2 (biochemical pActivity 7.75; cellular pActivity 8.04)
PD217111: CNR1 (biochemical pActivity 5.5); CNR2 (cellular pActivity 6.86)
JWH-324: CNR1 (biochemical pActivity 5.53); CNR2 (biochemical pActivity 6.64; cellular pActivity 6.64)
PD178182: CNR1 (biochemical pActivity 5.55); CNR2 (biochemical pActivity 5.28)
HEMOPRESSIN: CNR1 (biochemical pActivity 5.55); CNR2 (biochemical pActivity 5.55)
PD181269: CNR1 (biochemical pActivity 5.56); GPR55 (cellular pActivity 5.27); CNR2 (cellular pActivity 5.37)
PD177921: CNR1 (biochemical pActivity 5.59; cellular pActivity 7.55); CNR2 (biochemical pActivity 6.72; cellular pActivity 6.54); TRPV1 (cellular pActivity 7.33)
PD187386: CNR1 (biochemical pActivity 5.62)
JTE-907: CNR1 (biochemical pActivity 5.62; cellular pActivity 5.41); ALDH1A1 (biochemical pActivity 4.62); CNR2 (biochemical pActivity 8.13; cellular pActivity 6.89)
ML192 Analog: CNR1 (biochemical pActivity 5.65)
PD091176: CNR1 (biochemical pActivity 5.6; cellular pActivity 5.6); CNR2 (biochemical pActivity 7.94; cellular pActivity 7.94)
PD084342: CNR1 (biochemical pActivity 5.6; cellular pActivity 6.64); CNR2 (cellular pActivity 8.76)
CB1 agonist 1: CNR1 (biochemical pActivity 5.7)
ML191 Analog: CNR1 (biochemical pActivity 5.7); GPR55 (biochemical pActivity 5.57)
PD178746: CNR1 (biochemical pActivity 5.72)
PD217151: CNR1 (biochemical pActivity 5.72); CNR2 (biochemical pActivity 6.92)
PD092100: CNR1 (biochemical pActivity 5.74; cellular pActivity 5.62)
JWH-407: CNR1 (biochemical pActivity 5.76); CNR2 (biochemical pActivity 6.26)
PD242365: CNR1 (biochemical pActivity 5.76; cellular pActivity 6.49)
SR 144528: CNR1 (biochemical pActivity 5.77; cellular pActivity 6.59); CNR2 (antagonist; biochemical pActivity 8.75; cellular pActivity 7.39)
PD241784: CNR1 (biochemical pActivity 5.8)
N-(4-methoxyphenyl)oleamide: CNR1 (biochemical pActivity 5.81)
N-(3-hydroxyphenyl)-Arachidonoyl amide: CNR1 (biochemical pActivity 5.81); CNR2 (biochemical pActivity 5.51)
PD130779: CNR1 (biochemical pActivity 5.82)
PD089834: CNR1 (biochemical pActivity 5.82; cellular pActivity 6.51); CNR2 (cellular pActivity 5.3)
exo-Tetrahydrocannabivarin: CNR1 (biochemical pActivity 5.85); CNR2 (biochemical pActivity 5.85)
